Organism: Homo sapiens
Source: miEAA, NPInter precursor

microRNAs (1):
hsa-mir-26a-1

microRNA set: UBE2A
